Structure: hair follicle dermal papilla
Species: Mus musculus
Database: Alliance of Genome Resources curated wild-type expression
Identifier: EMAPA:36484
Parent terms: part of hair follicle
Aspect: anatomical structure

Genes expressed here (43):
- Fzd1 (frizzled class receptor 1): (TS28, RNA in situ) PMID:15245425
- Ngfr (nerve growth factor receptor (TNFR superfamily, member 16)): (TS25, immunohistochemistry) PMID:22051878
- Lef1 (lymphoid enhancer binding factor 1): (TS23, immunohistochemistry) PMID:11696550; (TS27, immunohistochemistry) PMID:17335794
- Ift27 (intraflagellar transport 27): (TS26, RNA in situ) PMID:26023097
- Sdc1 (syndecan 1): (TS28, immunohistochemistry) PMID:19427408; (TS26, immunohistochemistry) PMID:19427408; 5 more
- Ptch1 (patched 1): (TS23, RNA in situ) PMID:34353359
- Adamts17 (ADAM metallopeptidase with thrombospondin type 1 motif 17): (TS28, immunohistochemistry) PMID:41034152
- Wls (wntless WNT ligand secretion mediator): (TS28, immunohistochemistry) PMID:23029304
- Fgf13 (fibroblast growth factor 13): (TS22, RNA in situ) PMID:23603273
- Nrp1 (neuropilin 1): (TS25, immunohistochemistry) PMID:22051878
- Ncam1 (neural cell adhesion molecule 1): (TS27, immunohistochemistry) PMID:9226036; (TS27, immunohistochemistry) PMID:9815282; 6 more
- Fgf10 (fibroblast growth factor 10): (TS23, RNA in situ) PMID:12615071; (TS28, RNA in situ) PMID:10984614
- Gli1 (GLI-Kruppel family member GLI1): (TS23, RNA in situ) PMID:34353359
- Alx4 (aristaless-like homeobox 4): (TS23, immunohistochemistry) PMID:11696550
- Sox18 (SRY (sex determining region Y)-box 18): (TS22, immunohistochemistry) PMID:26256211
- Wnt5a (WNT family member 5A): (TS28, immunohistochemistry) PMID:29245976; (TS24, immunohistochemistry) PMID:29245976
- Pygo2 (pygopus 2): (TS24, RNA in situ) PMID:15234002; (TS23, RNA in situ) PMID:15234002; 1 more
- Stx19 (syntaxin 19): (TS26, RNA in situ) PMID:16420529; (TS24, RNA in situ) PMID:16420529; 1 more
- Twist2 (twist basic helix-loop-helix transcription factor 2): (TS24, RNA in situ) PMID:7589808
- Nrp2 (neuropilin 2): (TS25, immunohistochemistry) PMID:22051878
- Peg3 (paternally expressed 3): (TS28, immunohistochemistry) PMID:21709251
- Tsku (tsukushi, small leucine rich proteoglycan): (TS27, knock-in reporter) PMID:22995554; (TS28, knock-in reporter) PMID:22995554; 2 more
- Vim (vimentin): (TS28, immunohistochemistry) PMID:21709251
- Fgf2 (fibroblast growth factor 2): (TS28, RNA in situ) PMID:10984614
- Hhip (Hedgehog-interacting protein): (TS22, immunohistochemistry) PMID:26256211; (TS23, RNA in situ) PMID:34353359
- Fn1 (fibronectin 1): (TS23, immunohistochemistry) PMID:9226036
- Foxd1 (forkhead box D1): (TS22, immunohistochemistry) PMID:26256211
- Snai2 (snail family zinc finger 2): (TS28, immunohistochemistry) PMID:20147965; (TS27, immunohistochemistry) PMID:20147965
- Shh (sonic hedgehog signaling molecule): (TS28, RNA in situ) PMID:18561327
- Crabp2 (cellular retinoic acid binding protein II): (TS28, immunohistochemistry) PMID:18805411
- Fgf7 (fibroblast growth factor 7): (TS28, RNA in situ) PMID:10984614
- Sox2 (SRY (sex determining region Y)-box 2): (TS22, knock-in reporter) PMID:26256211; (TS24, immunohistochemistry) PMID:34432485; 5 more
- Qsox1 (quiescin Q6 sulfhydryl oxidase 1): (TS24, immunohistochemistry) PMID:18034316; (TS27, immunohistochemistry) PMID:18034316
- Prdm1 (PR domain containing 1, with ZNF domain): (TS26, immunohistochemistry) PMID:23948231; (TS27, knock-in reporter) PMID:23948231; 6 more
- Smad2 (SMAD family member 2): (TS22, immunohistochemistry) PMID:28700594
- Zeb1 (zinc finger E-box binding homeobox 1): (TS24, RNA in situ) PMID:22350174
- Ctnnb1 (catenin beta 1): (TS28, immunohistochemistry) PMID:11731231
- Fzd10 (frizzled class receptor 10): (TS26, RNA in situ) PMID:15245425; (TS28, RNA in situ) PMID:15245425
- Crabp1 (cellular retinoic acid binding protein I): (TS25, immunohistochemistry) PMID:18805411; (TS28, immunohistochemistry) PMID:18805411; 2 more
- Tgfb2 (transforming growth factor, beta 2): (TS22, RNA in situ) PMID:28700594
- Hoxc8 (homeobox C8): (TS26, RNA in situ) PMID:7779685
- Myc (Myc proto-oncogene, bHLH transcription factor): (TS25, RNA in situ) PMID:8521822
- Rspo1 (R-spondin 1): (TS26, RNA in situ) PMID:17041600; (TS28, RNA in situ) PMID:17041600
